Organism: Homo sapiens
Source: miEAA, GO Annotations indirect mature

microRNAs (86):
hsa-let-7e-5p, hsa-miR-1-3p, hsa-miR-103a-3p, hsa-miR-107, hsa-miR-10b-3p, hsa-miR-1231, hsa-miR-1237-3p, hsa-miR-1251-5p, hsa-miR-1275, hsa-miR-1279, hsa-miR-1296-3p, hsa-miR-1301-3p, hsa-miR-1304-5p, hsa-miR-130b-5p, hsa-miR-132-3p, hsa-miR-1324, hsa-miR-136-5p, hsa-miR-149-5p, hsa-miR-150-5p, hsa-miR-16-5p, hsa-miR-1827, hsa-miR-186-5p, hsa-miR-193b-3p, hsa-miR-2115-5p, hsa-miR-219a-1-3p,
hsa-miR-222-3p, hsa-miR-24-3p, hsa-miR-26b-5p, hsa-miR-29a-3p, hsa-miR-3166, hsa-miR-324-5p, hsa-miR-331-5p, hsa-miR-335-5p, hsa-miR-346, hsa-miR-34a-5p, hsa-miR-3925-3p, hsa-miR-3945, hsa-miR-3976, hsa-miR-4253, hsa-miR-4288, hsa-miR-4447, hsa-miR-4472, hsa-miR-4481, hsa-miR-4525, hsa-miR-4645-5p, hsa-miR-4665-5p, hsa-miR-4673, hsa-miR-4676-5p, hsa-miR-4678, hsa-miR-4693-3p,
hsa-miR-4723-5p, hsa-miR-4745-5p, hsa-miR-4786-3p, hsa-miR-4790-5p, hsa-miR-488-5p, hsa-miR-501-5p, hsa-miR-5010-5p, hsa-miR-515-5p, hsa-miR-517-5p, hsa-miR-519e-5p, hsa-miR-544b, hsa-miR-5681b, hsa-miR-5694, hsa-miR-5698, hsa-miR-575, hsa-miR-597-3p, hsa-miR-625-5p, hsa-miR-632, hsa-miR-665, hsa-miR-6765-5p, hsa-miR-6780b-3p, hsa-miR-6804-5p, hsa-miR-6825-5p, hsa-miR-6854-5p, hsa-miR-6862-5p,
hsa-miR-6868-3p, hsa-miR-6870-5p, hsa-miR-7106-5p, hsa-miR-7111-5p, hsa-miR-744-5p, hsa-miR-759, hsa-miR-765, hsa-miR-766-3p, hsa-miR-92a-3p, hsa-miR-93-5p, hsa-miR-942-5p

microRNA set: nucleotide-excision repair, DNA gap filling (GO:0006297)
